neuron projection development (GO:0031175)
Drosophila melanogaster, FlyEnrichr library GO Biological Process GeneRIF

Set type: genes linked to the term through PubMed papers that mention both

Genes (16):
192347, beat-Ia, da, Dscam1, Fmr1, fra, net, Nrx-IV, Poxn, pum, sbr, Sema1a, Sidpn, spen, wnd, Yif1
